Organism: Canis lupus familiaris
Source: Gene Ontology annotations
Aspect: biological process
Evidence codes: IEA electronic annotation

Genes annotated directly (1):
- GDF7 (growth differentiation factor 7): involved in, IEA

GO term: positive regulation of tendon cell differentiation
Any process that activates or increases the frequency, rate or extent of tendon cell differentiation.
Identifier: GO:2001051
Synonyms: positive regulation of muscle attachment cell differentiation
Parent terms: is a positive regulation of cell differentiation; is a regulation of tendon cell differentiation
Regulates: positively regulates tendon cell differentiation
